# KEGG_MEDICUS_REFERENCE_NOREPINEPHRINE_ADRB_GNAS_SIGNALING_PATHWAY

Organism: Homo sapiens
Source: MSigDB 2026.2.Hs, KEGG MEDICUS pathways

Pathway Definition from KEGG: Norepinephrine -> ADRB -> GNAS -> ADCY. Norepinephrine-ADRB-GNAS signaling pathway. Pathway ID: N01904. Pathway type: Reference. Pathway class: nt06544 Neuroactive ligand signaling.

Members (12):
- ADCY1 (adenylate cyclase 1)
- ADCY2 (adenylate cyclase 2)
- ADCY3 (adenylate cyclase 3)
- ADCY4 (adenylate cyclase 4)
- ADCY5 (adenylate cyclase 5)
- ADCY6 (adenylate cyclase 6)
- ADCY7 (adenylate cyclase 7)
- ADCY8 (adenylate cyclase 8)
- ADCY9 (adenylate cyclase 9)
- ADRB1 (adrenoceptor beta 1)
- ADRB2 (adrenoceptor beta 2)
- GNAS (GNAS complex locus)

Exact source: N01904
